# glycogen storage disease XI

Organism: Rattus norvegicus
Source: Rat Genome Database disease ontology annotations
Evidence codes: ISO sequence orthology

A glycogen storage disease that has material basis in homozygous mutation in the LDHA gene, which encodes lactate dehydrogenase, on chromosome 11p15.

Genes annotated directly (1):
- Ldha (lactate dehydrogenase A): ISO from CTD; ISO from OMIM; ISO from ClinVar PMID:25741868

Identifier: DOID:0061286
Synonyms: glycogenosis type XI; GLYCOGEN STORAGE DISEASE DUE TO LACTATE DEHYDROGENASE M-SUBUNIT DEFICIENCY; GSD11; GSD XI; lactate dehydrogenase A deficiency; lactate dehydrogenase deficiency type A
Parent terms: is a autosomal recessive disease; is a glycogen storage disease
